Curated Gene Ontology annotations of one organism
Evidence codes: ISS sequence or structural similarity

extracellular region (cellular component, GO:0005576)
- APOA1 (Apolipoprotein A-I): located in, ISS

mitochondrial inner membrane (cellular component, GO:0005743)
- MT-CO2 (Cytochrome c oxidase subunit 2): located in, ISS

respiratory chain complex IV (cellular component, GO:0045277)
- MT-CO2: part of, ISS

cytochrome-c oxidase activity (molecular function, GO:0004129)
- MT-CO2: enables, ISS; contributes to, ISS

protein homodimerization activity (molecular function, GO:0042803)
- APOA1: enables, ISS

Organism: Cavia aperea
